Gene list: NOB1
Species: Homo sapiens
Database: Enrichr library BioPlex 2017
Set type: proteins that physically interact with the named protein or belong to its complex
Resource: http://bioplex.hms.harvard.edu/

Genes (11):
ANKHD1, PNO1, RPS2, KLHL22, DNA2, BYSL, POMGNT2, ANKHD1-EIF4EBP3, HLA-DPA1, LRRC4C, RPS14
